abnormal stomach cardiac region morphology
Mus musculus, Mouse Genome Informatics, Mammalian Phenotype annotations of single-gene genotypes

any structural anomaly of the stomach region where the esophagus empties into the stomach

Identifier: MP:0010798
Parent terms: is a abnormal stomach morphology

Genes whose perturbation gives this phenotype (1):
- Nfkb2 (nuclear factor of kappa light polypeptide gene enhancer in B cells 2, p49/p100): Nfkb2<tm1Brv>/Nfkb2<tm1Brv> PMID:9314550
